Pathway: Tramadol Action Action Pathway
Species: Rattus norvegicus
Database: SMPDB, Enrichment Map gene sets
Identifier: SMP0000671
Note: members projected from human orthologs

Genes (27):
- Pomc (proopiomelanocortin)
- Scn10a (sodium voltage-gated channel alpha subunit 10)
- Kcnd2 (potassium voltage-gated channel subfamily D member 2)
- Slc6a3 (solute carrier family 6 member 3)
- Cacnb1 (calcium voltage-gated channel auxiliary subunit beta 1)
- Oprm1 (opioid receptor, mu 1)
- Slc6a2 (solute carrier family 6 member 2)
- Grin1 (glutamate ionotropic receptor NMDA type subunit 1)
- Adra1a (adrenoceptor alpha 1A)
- Scn1b (sodium voltage-gated channel beta subunit 1)
- Cacna2d2 (calcium voltage-gated channel auxiliary subunit alpha2delta 2)
- Atp1a1 (ATPase Na+/K+ transporting subunit alpha 1)
- Cacna1a (calcium voltage-gated channel subunit alpha1 A)
- Atp1a2 (ATPase Na+/K+ transporting subunit alpha 2)
- Fxyd2 (FXYD domain-containing ion transport regulator 2)
- Atp1b2 (ATPase Na+/K+ transporting subunit beta 2)
- Grin2a (glutamate ionotropic receptor NMDA type subunit 2A)
- Chrna4 (cholinergic receptor nicotinic alpha 4 subunit)
- Slc6a4 (solute carrier family 6 member 4)
- Atp1a4 (ATPase Na+/K+ transporting subunit alpha 4)
- Chrnb2 (cholinergic receptor nicotinic beta 2 subunit)
- Pcsk2 (proprotein convertase subtilisin/kexin type 2)
- Drd1 (dopamine receptor D1)
- Atp1b1 (ATPase Na+/K+ transporting subunit beta 1)
- Htr1a (5-hydroxytryptamine receptor 1A)
- Atp1a3 (ATPase Na+/K+ transporting subunit alpha 3)
- Atp1b3 (ATPase Na+/K+ transporting subunit beta 3)
